GO term: somatostatin receptor activity
Species: Bos taurus
Database: Gene Ontology annotations
Description: Combining with somatostatin to initiate a change in cell activity. Somatostatin is a peptide hormone that regulates the endocrine system by signaling via G protein-coupled somatostatin receptors. Somatostatin has two active forms produced by proteolytic cleavage: a 14 amino acid peptide (SST-14) and a 28 amino acid peptide (SST-28).
Identifier: GO:0004994
Synonyms: GHIH receptor activity; growth hormone-inhibiting hormone receptor activity; somatotrophin release inhibiting factor receptor activity; SRIF receptor activity; SST receptor activity
Parent terms: is a neuropeptide receptor activity
Aspect: molecular function
Evidence codes: IBA biological aspect of ancestor; IEA electronic annotation

Genes annotated directly (4):
- SSTR1 (somatostatin receptor 1): enables, IEA; IBA
- SSTR2 (somatostatin receptor 2): enables, IEA; IBA
- SSTR3 (somatostatin receptor 3): enables, IEA
- SSTR5 (somatostatin receptor 5): enables, IEA; IBA
